Organism: Candida albicans SC5314
Source: Gene Ontology annotations
Aspect: molecular function
Evidence codes: IBA biological aspect of ancestor; IGI genetic interaction; IMP mutant phenotype; ISS sequence or structural similarity

Genes annotated directly (4):
- DPB2: enables, ISS PMID:10953084
- POL3: enables, IGI with SGD:S000002260 PMID:8996102; ISS PMID:8996102; IBA
- POL32: enables, IMP PMID:36601868
- REV1: enables, IMP PMID:39619432; IBA

Genes annotated directly: enables, IBA (5):
POL1, POL2, CAALFM_C601550CA, REV3, RAD32

GO term: DNA-directed DNA polymerase activity
Catalysis of the reaction: deoxynucleoside triphosphate + DNA(n) = diphosphate + DNA(n+1); DNA-template-directed extension of the 3'-end of a DNA strand by one nucleotide at a time.
Identifier: GO:0003887
Parent terms: is a DNA polymerase activity
